Phenotype: increased memory-marker CD4-positive NK T cell number
Species: Mus musculus
Database: Mouse Genome Informatics, Mammalian Phenotype annotations of single-gene genotypes
Description: increase in the number of memory-marker CD4-positive NK T cells with a CD44+ CD62L- phenotype
Identifier: MP:0013523
Parent terms: is a increased CD4-positive NK T cell number; is a abnormal memory-marker CD4-positive NK T cell number

Genes whose perturbation gives this phenotype (6):
- Cxcr2 (C-X-C motif chemokine receptor 2): Cxcr2<tm1a(EUCOMM)Wtsi>/Cxcr2<tm1a(EUCOMM)Wtsi>
- Hhat (hedgehog acyltransferase): Hhat<em1(IMPC)Ccpcz>/Hhat<+>
- Pax5 (paired box 5): Pax5<tm1b(EUCOMM)Wtsi>/Pax5<+>
- Psmb11 (proteasome (prosome, macropain) subunit, beta type, 11): Psmb11<em1(IMPC)Ccpcz>/Psmb11<em1(IMPC)Ccpcz>
- Spred1 (sprouty protein with EVH-1 domain 1, related sequence): Spred1<em1(IMPC)Ccpcz>/Spred1<em1(IMPC)Ccpcz>
- Tppp3 (tubulin polymerization-promoting protein family member 3): Tppp3<em1(IMPC)Ccpcz>/Tppp3<+>
